Organism: Xenopus tropicalis
Source: Alliance of Genome Resources disease annotations
Evidence codes: IEA electronic annotation

Associated genes (1):
- hmga2 (high mobility group AT-hook 2): implicated via orthology, IEA based on HMGA2 (Hsa)

Further genes annotated to more specific terms (1):
- pik3ca (phosphatidylinositol-4,5-bisphosphate 3-kinase catalytic subunit alpha)

Disease: lipoma
A cell type benign neoplasm that is composed of lipocytes.
Identifier: DOID:3315
Synonyms: atypical lipoma; atypical lipomas; benign lipomatous tumor; benign tumor of adipose tissue; Fatty Tumor; Hibernoma
Parent terms: is a cell type benign neoplasm; is a connective tissue benign neoplasm; is a Adipose Tissue Neoplasms
Child terms with annotated genes: CLOVES syndrome (1)
